DNA topoisomerase type II (double strand cut, ATP-hydrolyzing) activity
Gallus gallus, Gene Ontology annotations

Catalysis of a DNA topological transformation by transiently cleaving a pair of complementary DNA strands to form a gate through which a second double-stranded DNA segment is passed, after which the severed strands in the first DNA segment are rejoined, driven by ATP hydrolysis. The enzyme changes the linking number in multiples of 2.

Identifier: GO:0003918
Synonyms: DNA topoisomerase type II activity
Parent terms: is a DNA topoisomerase activity; is a ATP-dependent activity, acting on DNA
Aspect: molecular function
Evidence codes: IBA biological aspect of ancestor; IEA electronic annotation; ISS sequence or structural similarity

Genes annotated directly (3):
- SPO11 (SPO11, initiator of meiotic double stranded breaks): enables, IEA
- TOP2A (topoisomerase (DNA) II alpha): enables, IEA; IBA; ISS
- TOP2B (topoisomerase (DNA) II beta): enables, IEA; IBA; ISS
